chromosomal disease
Mus musculus, Alliance of Genome Resources disease annotations

A genetic disease that has material basis in extra, missing, or re-arranged chromosomes.

Identifier: DOID:0080014
Synonyms: Autosomal Chromosome Disorder; autosomal chromosome disorders; Chromosomal Disorder; chromosomal disorders; Chromosome Abnormality Disorder; Chromosome Abnormality Disorders
Parent terms: is a genetic disease; is a Congenital Abnormalities
Child terms with annotated genes: chromosomal duplication syndrome (58); autosomal dominant intellectual developmental disorder type FRA12A (1); mosaic variegated aneuploidy syndrome (7); Sotos syndrome (3); deafness, dystonia, and cerebral hypomyelination (1); Cornelia de Lange syndrome (10); Prader-Willi syndrome (8); Silver-Russell syndrome (4); branchiootorenal syndrome (8); Angelman syndrome (3); holoprosencephaly (22); Beckwith-Wiedemann syndrome (4); Sex Chromosome Disorders (24); Chromosome Deletion (189)
Further genes annotated only to more specific terms: 326
Evidence codes: IEA electronic annotation

Associated genes (1):
- Shank3 (SH3 and multiple ankyrin repeat domains 3): implicated via orthology, IEA based on SHANK3 (Hsa)
